Organism: Gallus gallus
Source: Gene Ontology annotations
Aspect: biological process
Evidence codes: ISS sequence or structural similarity

Genes annotated directly (1):
- NFIB (nuclear factor I B): involved in, ISS

GO term: type II pneumocyte differentiation
The process in which a relatively unspecialized cell acquires specialized features of a type II pneumocyte. A type II pneumocyte is a surfactant secreting cell that contains abundant cytoplasm containing numerous lipid-rich multilamellar bodies.
Identifier: GO:0060510
Synonyms: great alveolar cell differentiation
Parent terms: is a columnar/cuboidal epithelial cell differentiation; is a lung epithelial cell differentiation
